# hsa-miR-6851-5p

Organism: Homo sapiens
Source: DIANA-TarBase v9

Targets supported by qCLASH (1):
MT-ND4
